Organism: Danio rerio
Source: Gene Ontology annotations
Aspect: biological process
Evidence codes: IMP mutant phenotype

Genes annotated directly (1):
- scfd1 (sec1 family domain containing 1): acts upstream of or within, IMP PMID:37887855

GO term: regulation of cardiac muscle fiber development
Any process that modulates the frequency, rate or extent of cardiac muscle fiber development.
Identifier: GO:0055018
Synonyms: regulation of cardiac muscle fibre development; regulation of heart muscle fiber development
Parent terms: is a regulation of cell development; is a regulation of cardiac muscle cell differentiation
Regulates: regulates cardiac muscle cell development
